# 46,XX sex reversal 2

Organism: Drosophila melanogaster
Source: Alliance of Genome Resources disease annotations
Evidence codes: IEA electronic annotation

A 46,XX sex reversal that has material basis in heterozygous duplication or triplication of a 68-kb regulatory region -584 to -516 kb upstream of the SOX9 gene on chromosome 17q24.

Associated genes (1):
- Sox100B (Sox100B): implicated via orthology, IEA based on SOX9 (Hsa)

Identifier: DOID:0111763
Synonyms: chromosome 17q24 duplication syndrome; SRXX2
Parent terms: is a autosomal dominant disease; is a 46,XX sex reversal; is a 46 XX gonadal dysgenesis
